Gene set: MP_ABNORMAL_DISTAL_CONVOLUTED_TUBULE_MORPHOLOGY
Species: Mus musculus
Database: MSigDB 2026.2.Mm, Mammalian Phenotype Ontology
Description: any structural anomaly of the convoluted portion of the duct system of the nephron between the ascending portion of the loop of Henle and the collecting duct system in the kidney cortex; it is partly responsible for the regulation of potassium, sodium, calcium, and pH through the endocrine system
Exact source: MP:0004757

Members (17):
Slc12a3, Hsd11b2, Bcl2, Ren1, Nphs1, Psap, Fgfr2, Tfcp2l1, Pou3f3, Klhl3, Arhgdia, Nphp3, Wwtr1, Itga3, Clcnkb, Bmp7, Nr3c2
